Organism: Xenopus tropicalis
Source: Alliance of Genome Resources disease annotations
Evidence codes: IEA electronic annotation

Associated genes (2):
- frx1l (FMR1 autosomal homolog 1): implicated via orthology, IEA based on Fmr1 (Mmu)
- fmr1 (fragile X messenger ribonucleoprotein 1): implicated via orthology, IEA based on FMR1 (Hsa), Fmr1 (Mmu)

Disease: fragile X-associated tremor/ataxia syndrome
A X-linked hereditary ataxia that is characterized by adult-onset progressive intention tremor and gait ataxia, has material basis in expanded trinucleotide repeat of the FMR1 gene that results in a toxic gain of function of FMR1 RNA.
Identifier: DOID:0050879
Synonyms: Fragile X Tremor Ataxia Syndrome; FXTAS; FXTAS syndrome
Parent terms: is a X-linked hereditary ataxia; is a fragile X syndrome; is a Tremor
